CHMP1B (Homo sapiens): relations recorded in curated interaction databases

CHMP1B interacts with ACTA1 (BioGRID) [PMID 33961781]; ATF2 (BIND) [PMID 15546613]; ATP6V1A (IntAct) [PMID 21674799]; ATP6V1B1 (BioGRID) [PMID 21674799]; BMI1 (IntAct) [PMID 34316702]; BTF3 (BioGRID) [PMID 33644029]; CHMP1A (IntAct/BioGRID/HPRD) [PMID 14505570, 16730941, 33961781]; CHMP2A (BioGRID) [PMID 35831314]; CHMP3 (BioGRID) [PMID 26344197]; CHMP4B (IntAct/BioGRID) [PMID 16730941, 26344197, 26496610, 31586073]; CHMP4C (BioGRID) [PMID 26344197]; CHMP5 (IntAct/BioGRID/HPRD) [PMID 16730941]; CLTC (IntAct/BioGRID) [PMID 26496610]; CNOT10 (IntAct/BioGRID/HPRD) [PMID 16730941]; E2F1 (BIND) [PMID 11799066, 11799067]; E2F4 (BIND) [PMID 11799066, 11799067, 15525513]; ELAVL1 (BioGRID) [PMID 19322201]; FLOT2 (IntAct/BioGRID) [PMID 30021884]; FOXA1 (BioGRID) [PMID 30572598]; H2BC12L (IntAct/BioGRID) [PMID 30021884]; HNF4A (BIND) [PMID 14988562]; IST1 (IntAct/DIP/BioGRID) [PMID 19477918, 19525971, 26344197, 26634441, 33961781]; JUN (BIND) [PMID 15546613]; KNSTRN (IntAct/BioGRID/HPRD) [PMID 16730941]; LZTR1 (BioGRID) [PMID 30442762].
CHMP1B interacts with MITD1 (IntAct/BioGRID) [PMID 32296183]; MYC (BIND) [PMID 15856024]; NEDD8-MDP1 (BioGRID) [PMID 33961781]; ORC1 (IntAct/BioGRID) [PMID 26496610]; PICK1 (IntAct/BioGRID) [PMID 32296183]; POLR2A (BIND) [PMID 15899964]; RAB11A (IntAct/BioGRID/HPRD) [PMID 16730941]; RABEPK (BioGRID) [PMID 35831314]; RASSF7 (IntAct/BioGRID/HPRD) [PMID 16730941]; RB1 (BIND) [PMID 12391156]; RBL2 (BIND) [PMID 15525513]; SNRNP200 (IntAct/BioGRID/HPRD) [PMID 16730941]; SPAST (BioGRID) [PMID 20719964]; SSRP1 (IntAct/BioGRID/HPRD) [PMID 16730941]; STAMBP (IntAct/DIP/BioGRID/HPRD) [PMID 16730941, 16760479, 17711858, 21827950, 21988832, 25416956 and 2 more]; SUCLG1 (IntAct/BioGRID/HPRD) [PMID 16730941]; TAF1 (BIND) [PMID 15899964, 15988478]; TFG (IntAct/BioGRID) [PMID 26496610]; TMPO (BioGRID) [PMID 35831314]; TNPO3 (IntAct) [PMID 16730941]; TRIM25 (BioGRID) [PMID 29117863]; TRPC4AP (IntAct) [PMID 16730941]; USP54 (IntAct/BioGRID) [PMID 19302785]; USP8 (IntAct/BioGRID/HPRD) [PMID 17711858, 19302785, 35995394]; VPS4A (BIND/IntAct/DIP/BioGRID/HPRD) [PMID 11559748, 14505570, 16730941, 17928862].
CHMP1B interacts with VPS4B (BIND/IntAct/DIP/HPRD) [PMID 14505570, 17928862]; VTA1 (IntAct/BioGRID) [PMID 32296183, 33961781]; WDR5 (BioGRID) [PMID 25666610]; ZBTB17 (BIND) [PMID 15856024]; ZFYVE19 (BioGRID) [PMID 33961781].
CHMP1B is in a complex with CHMP1A (IntAct/CORUM) [PMID 14519844, 14681455, 24034610, 24456136, 25150593, 26775243]; CHMP2A (IntAct/CORUM) [PMID 14519844, 14681455, 24034610, 24456136, 25150593, 26775243]; CHMP2B (IntAct/CORUM) [PMID 14519844, 14681455, 24034610, 24456136, 25150593, 26775243]; CHMP3 (IntAct/CORUM) [PMID 14519844, 14681455, 24034610, 24456136, 25150593, 26775243]; CHMP4A (IntAct/CORUM) [PMID 14519844, 14681455, 24034610, 24456136, 25150593, 26775243]; CHMP4B (IntAct/CORUM) [PMID 14519844, 14681455, 24034610, 24456136, 25150593, 26775243]; CHMP4C (IntAct/CORUM) [PMID 14519844, 14681455, 24034610, 24456136, 25150593, 26775243]; CHMP5 (IntAct/CORUM) [PMID 14519844, 14681455, 24034610, 24456136, 25150593, 26775243]; CHMP6 (IntAct/CORUM) [PMID 14519844, 14681455, 24034610, 24456136, 25150593, 26775243]; CHMP7 (IntAct) [PMID 14681455, 24034610, 24456136, 25150593, 26775243].